GOBP_MOTOR_NEURON_MIGRATION
Mus musculus, MSigDB 2026.2.Mm, GO biological process

motor neuron migration

Exact source: GO:0097475

Members (6):
Vegfa, Lhx1, Olig3, Dab1, Reln, Nrp1
